clathrin coat disassembly
Danio rerio, Gene Ontology annotations

The disaggregation of a clathrin coat into its constituent components; results in stripping or removing the clathrin coat from clathrin-coated vesicles (CCV) before fusing with their targets. CVVs transport cargo from plasma membrane and trans-Golgi to the endosomal system.

Identifier: GO:0072318
Synonyms: clathrin-coat disassembly; clathrin-coat uncoating; clathrin-coated vesicle uncoating
Parent terms: is a vesicle uncoating; part of clathrin-dependent endocytosis
Child terms with annotated genes: synaptic vesicle uncoating (1)
Aspect: biological process
Evidence codes: IDA direct assay

Genes annotated directly (1):
- hspa8 (heat shock protein 8): involved in, IDA PMID:8524399

Further genes annotated to more specific terms (1):
- dnajc6 (DnaJ heat shock protein family (Hsp40) member C6)
